Relations of Homo sapiens DENND1C in curated interaction databases, through Pathway Commons

DENND1C interacts with APP (BioGRID) [PMID 21832049]; DAPK1 (IntAct/BioGRID) [PMID 29513927]; EIF4B (BioGRID) [PMID 29228324]; ELAVL1 (BioGRID) [PMID 19322201]; HSPA8 (IntAct/BioGRID) [PMID 30021884]; RIGI (BioGRID) [PMID 32513696]; SNAPIN (IntAct/BioGRID) [PMID 32296183].